Organism: Homo sapiens
Source: Harmonizome
Sets of genes/proteins extracted from pathway figures in research publications using optical character recognition, updated for 2024

HK2, IFNG, P2RY12 (PMC10367548__F8; The mechanism by purinergic receptor P2Y12 drives ConA-mediated autoimmune hepatitis through hexokinase 2-dependent glycolysis pathway (Pathway Figure Optical Character Recognition, ))
ATG7, CTNNB1, FOXO1, FOXO3, NOX4, SIRT1 (PMC11077374__F4; FOXO1 and FOXO3 in regulating Wnt/Beta-catenin signaling pathway and autophagy in pancreatic cancer (Pathway Figure Optical Character Recognition, ))
MTOR, PLN, RYR2 (PMC10887103__F5; Defective PI3K/Akt pathway in T2DM results in insulin resistance and the activation of the pro-inflammatory, pro-apoptotic inhibition of eNOS and glycogen production (Pathway Figure Optical Character Recognition, ))
EIF4E, ELF2, GSK3B, MTOR, RHEB, TSC2 (PMC2645305__F3; Airway Smooth Muscle Growth in Asthma (Pathway Figure Optical Character Recognition, ))
EED, EZH2, SUZ12 (PMC11307123__F6; Mechanism of diabetes promoting myocardial fibrosis via AMP-activated protein kinase (AMPK)/enhancer of zeste homolog 2 (EZH2)/peroxisome proliferator-activated receptor G (PPARG) signaling pathway (Pathway Figure Optical Character Recognition, ))
FAT1, FAT2, FAT3 (PMC3209136__F2; Biosynthetic pathway for UA and flocculosin (Pathway Figure Optical Character Recognition, ))
ANTXR1, FAP, GZMB, PRF1, YAP1 (PMC10861537__F7; Summary: impact of chemotherapy on CAF-S1 and CD8 T cell density in HGSOC (Pathway Figure Optical Character Recognition, ))
CAP1, ECE1, NRG1, TPK1 (PMC1899878__F1; Regulation of dimorphism in C (Pathway Figure Optical Character Recognition, ))
CYP7A1, DGAT2, FGF19, FGFR4, LPIN1, PPARA (PMC10750283__F4; Nuclear Receptors in the Pathogenesis and Treatment of Non-alcoholic Fatty Liver Disease (Pathway Figure Optical Character Recognition, ))
C1R, C1S, C4B (PMC10384352__F2; Review: Understanding Molecular Mechanisms of Antibody-Dependent Enhancement in Viral Infections (Pathway Figure Optical Character Recognition, ))
BIN2, COIL, EBF1, EBF2 (PMC10816189__F6; Plant hormone signal transduction pathway, with Zhuansihao serving as the control and 071113 as the experimental group (Pathway Figure Optical Character Recognition, ))
FADD, TRADD, TRAF2, TRAF3 (PMC2447903__F8; TWEAK killing (Pathway Figure Optical Character Recognition, ))
ACOD1, PDK2, PDK4 (PMC10838060__F7; cGAS-STING pathway and metabolic reprogramming (Pathway Figure Optical Character Recognition, ))
BAX, NFATC2, TRPA1, TRPC3, TRPM2, TRPV1 (PMC10376197__F3; TRP Channels in Tumoral Processes Mediated by Oxidative Stress and Inflammation (Pathway Figure Optical Character Recognition, ))
CCL2, CCR2, KRAS, PTEN, RALA (PMC10150162__F9; Progress in non-viral localized delivery of siRNA therapeutics for pulmonary diseases (Pathway Figure Optical Character Recognition, ))
JAK1, LYN, SOCS3, STAT3, TYK2 (PMC10539668__F8; TNFA counteracts interleukin-10 anti-inflammatory pathway through the NOX2-Lyn-SHP-1 axis in human monocytes (Pathway Figure Optical Character Recognition, ))
EPO, GRB2 (PMC1891745__F1; Diagram illustrating Functional JAK STAT PathwayThis "JAK STAT" pathway appears to be ubiquitous amongst vertebrates (Pathway Figure Optical Character Recognition, ))
APCS, CD47, CGAS, LRP1, SIRPA (PMC10149906__F1; Building on the backbone of CD47-based therapy in cancer: Combination strategies, mechanisms, and future perspectives (Pathway Figure Optical Character Recognition, ))
ERF, MAPK6, MYB, TF (PMC11174684__F5; Schematic representation of the hypothetical signaling pathway activated under PEG-6000 treatment in Saragolla and Svevo cultivars (Pathway Figure Optical Character Recognition, ))
LTA, MYD88, TLR2 (PMC10650070__F2; NFKB, MAPK and Oct-1 pathways for expression of Beta-defensins (Pathway Figure Optical Character Recognition, ))
BAX, GSK3B, MCL1, PTEN (PMC10376369__F7; Alzheimer’s Disease and Green Tea: Epigallocatechin-3-Gallate as a Modulator of Inflammation and Oxidative Stress (Pathway Figure Optical Character Recognition, ))
IL19, IL24, LIF (PMC10531214__F4; Exploring the JAK/STAT Signaling Pathway in Hepatocellular Carcinoma: Unraveling Signaling Complexity and Therapeutic Implications (Pathway Figure Optical Character Recognition, ))
BAD, CTNNB1, GSK3B, PDK1, PTEN (PMC2736291__F2; Diagram shows the cell signaling pathways, which were involved in postconditioning (Pathway Figure Optical Character Recognition, ))
APAF1, BAX, BCL2 (PMC1999497__F2; Flow diagram of the P53/apoptosis pathway (Pathway Figure Optical Character Recognition, ))
BAD, CCND1, EGF, MOS, RHOA, SRC (PMC3158334__F1; Possible mechanisms of opioid receptor mediated influence of morphine on tumor growth (Pathway Figure Optical Character Recognition, ))
MME, PC, PSD2 (PMC1526532__F1; Genomic Analysis of the Opi- Phenotype (Pathway Figure Optical Character Recognition, ))
BAX, CDK4, MDM2, MYC (PMC1885790__F3; Diagram illustrating how the Rb and p53 pathways are linked to form a complex tumor suppressor network (Pathway Figure Optical Character Recognition, ))
AKT1, AKT2, PDK1, PTEN (PMC140507__F1; The PI 3-kinase pathway by RNAi (Pathway Figure Optical Character Recognition, ))
COMT, GSTP1, NAT2, UGT2B11 (PMC2879563__F1; Subdivision of the estrogen metabolic pathway (Pathway Figure Optical Character Recognition, ))
PINK1, PRKN, SNX9 (PMC10935043__F7; Diagram picturing two alternative pathways of sorting damaged mitochondrial components into mitochondrial-derived vesicles (Pathway Figure Optical Character Recognition, ))

Collection: PFOCR Pathway Figure Associations 2024
